ICMT (Homo sapiens): relations recorded in MSigDB transcription factor motif sets

ICMT has its expression controlled by NRF1; PTF1A; ZEB1.